IFNG (Homo sapiens): relations recorded in curated interaction databases

IFNG interacts with ACTA2 (BioGRID) [PMID 33961781]; ACTB (BioGRID) [PMID 33961781]; DCAF4 (BioGRID) [PMID 30945288]; EBF1 (IntAct) [PMID 33179750]; EBF3 (IntAct) [PMID 33179750]; FOXP3 (IntAct) [PMID 23543754]; GOPC (IntAct/BioGRID) [PMID 28514442, 33961781]; HLA-DRA (BioGRID) [PMID 33961781]; ICAM1 (BioGRID) [PMID 33961781]; IFNGR1 (BIND/IntAct/DIP/BioGRID/HPRD) [PMID 7617032, 7673114, 9568913, 10860730, 10986460, 11250200 and 3 more]; IFNGR2 (BioGRID/HPRD) [PMID 7673114]; LIMCH1 (BioGRID) [PMID 33961781]; LMO7 (BioGRID) [PMID 33961781]; MIB1 (BioGRID) [PMID 33961781]; MYO18A (BioGRID) [PMID 33961781]; NEDD4 (BioGRID) [PMID 33961781]; PDF (BioGRID) [PMID 33961781]; PDIA3 (HPRD) [PMID 8974399]; PEX5 (BioGRID) [PMID 33961781]; RUNX1 (IntAct) [PMID 17377532]; SALL3 (IntAct) [PMID 33179750]; STAT6 (BioGRID) [PMID 9651359]; TBX20 (IntAct) [PMID 33179750]; TNF (HPRD) [PMID 3139842]; TRIM28 (IntAct) [PMID 23543754].
IFNG interacts with TRIM38 (BioGRID) [PMID 33961781]; ZCCHC7 (IntAct) [PMID 33179750]; ZFP90 (IntAct) [PMID 23543754].